# meiotic spindle midzone assembly

Organism: Rattus norvegicus
Source: Gene Ontology annotations
Aspect: biological process
Evidence codes: IBA biological aspect of ancestor; ISO sequence orthology

The formation of the spindle midzone, the area in the center of the spindle where the spindle microtubules from opposite poles overlap, as a part of the process of meiosis.

Genes annotated directly (2):
- Incenp (inner centromere protein): involved in, IBA
- Mlh1 (mutL homolog 1): acts upstream of or within, ISO

Identifier: GO:0051257
Synonyms: meiotic spindle midzone biogenesis; meiotic spindle midzone biosynthesis; meiotic spindle midzone formation; spindle midzone assembly involved in meiosis; spindle midzone biogenesis involved in meiosis; spindle midzone biosynthesis involved in meiosis
Parent terms: is a spindle midzone assembly; is a meiotic cell cycle process; part of meiotic nuclear division
